Organism: Homo sapiens
Source: Probes & Drugs

Targets (11):
- BRD8 (bromodomain containing 8): biochemical pActivity 5.23
- CREBBP (CREB binding lysine acetyltransferase): biochemical pActivity 6.77
- BRD3 (bromodomain containing 3): biochemical pActivity 9.18
- BRD2 (bromodomain containing 2): biochemical pActivity 8.96
- BRD4 (bromodomain containing 4): biochemical pActivity 7.82; cellular pActivity 7.26
- TAF1 (TATA-box binding protein associated factor 1): biochemical pActivity 5.1
- EP300 (EP300 lysine acetyltransferase): biochemical pActivity 6.66
- CECR2 (CECR2 histone acetyl-lysine reader): biochemical pActivity 5.09
- TRIM24 (tripartite motif containing 24): biochemical pActivity 5.28
- BRDT (bromodomain testis associated): biochemical pActivity 8.3
- BRPF1 (bromodomain and PHD finger containing 1): biochemical pActivity 5.39

Compound: GS-626510
